ELOVL7 (Homo sapiens): relations recorded in curated interaction databases

ELOVL7 interacts with ADGRE2 (IntAct/BioGRID) [PMID 32296183]; CCDC47 (BioGRID) [PMID 35271311]; CERS2 (BioGRID) [PMID 20937905]; DTNBP1 (IntAct/BioGRID) [PMID 25416956]; EMP3 (IntAct/BioGRID) [PMID 32296183]; ESR2 (BioGRID) [PMID 29509190]; ILF3 (BioGRID) [PMID 22751105]; LRCH4 (IntAct/BioGRID) [PMID 32296183]; RTP2 (IntAct/BioGRID) [PMID 32296183]; SERF1A (IntAct/BioGRID) [PMID 32296183]; SERF1B (IntAct/BioGRID) [PMID 32296183]; SLC41A1 (IntAct/BioGRID) [PMID 32296183]; SYNJ2BP (IntAct/BioGRID) [PMID 32296183]; TMEM14C (IntAct/BioGRID) [PMID 32296183]; UBE2J2 (IntAct/BioGRID) [PMID 32296183]; VAMP1 (IntAct/BioGRID) [PMID 32296183].